# positive regulation of keratinocyte differentiation

Organism: Homo sapiens
Source: Gene Ontology annotations
Aspect: biological process
Evidence codes: IBA biological aspect of ancestor; IDA direct assay; IEA electronic annotation; IMP mutant phenotype; ISS sequence or structural similarity; TAS traceable author statement

Any process that activates or increases the frequency, rate or extent of keratinocyte differentiation.

Genes annotated directly (18):
- ZBED2 (zinc finger BED-type containing 2): involved in, IMP PMID:31552090; IBA
- SPRR5 (small proline rich protein 5): involved in, IMP PMID:30622217
- MED1 (mediator complex subunit 1): involved in, IMP PMID:17082781
- MACROH2A1 (macroH2A.1 histone): involved in, IMP PMID:23595991; IEA
- ALOX15B (arachidonate 15-lipoxygenase type B): involved in, IEA
- NCOA3 (nuclear receptor coactivator 3): involved in, IMP PMID:17082781; IMP PMID:17223341
- MIR125B1 (microRNA 125b-1): acts upstream of, IMP PMID:21412257
- COPS3 (COP9 signalosome subunit 3): involved in, IMP PMID:28891468
- VDR (vitamin D receptor): involved in, IMP PMID:17082781
- ETV4 (ETS variant transcription factor 4): involved in, IMP PMID:31552090
- TRIM16 (tripartite motif containing 16): involved in, IDA PMID:11919186
- DSP (desmoplakin): involved in, IMP PMID:28891468
- NME2 (NME/NM23 nucleoside diphosphate kinase 2): involved in, IMP PMID:16862176
- CYP27B1 (cytochrome P450 family 27 subfamily B member 1): involved in, IMP PMID:12496369
- DSG1 (desmoglein 1): involved in, IMP PMID:23524970; IMP PMID:28891468
- IL20 (interleukin 20): involved in, TAS PMID:11470428
- MACROH2A2 (macroH2A.2 histone): involved in, IMP PMID:23595991; IEA
- FOXC1 (forkhead box C1): involved in, IMP PMID:27907090

Genes annotated directly: involved in, ISS; IEA (5):
- KRT14 (keratin 14)
- PRKCH (protein kinase C eta)
- SFN (stratifin)
- NUMA1 (nuclear mitotic apparatus protein 1)
- PKP1 (plakophilin 1)

Identifier: GO:0045618
Synonyms: up regulation of keratinocyte differentiation; up-regulation of keratinocyte differentiation; upregulation of keratinocyte differentiation
Parent terms: is a positive regulation of epidermal cell differentiation; is a regulation of keratinocyte differentiation; is a positive regulation of multicellular organismal process
Regulates: positively regulates keratinocyte differentiation
